Organism: Homo sapiens
Source: ChEA3 tissue library, pancreas
Content: genes co-expressed with the factor in samples of this tissue

Co-expressed genes (300):
CAMSAP3, KDM6B, DUSP8, ZNF358, PLD3, SSBP3, TLE5, ZER1, NYAP1, AHDC1, FURIN, REPIN1, SEZ6L2, DLGAP4, FBRSL1, FOXA2, TESK1, SYNGAP1, CRTC1, ZFTA, IRF2BPL, H1-10, RP11-40A7.2, RERE, ATN1,
CACFD1, STARD10, WFS1, MIDN, MARK4, MAN2B1, WHRN, PHF2, DVL3, NACAD, ZMIZ1, IRF2BP2, IRF2BP1, RAB11B, VWA5B2, SLC26A11, ULK1, RP5-1187M17.10, ARX, MMP15, ADGRL1, CELSR3, FAM171A2, HNF1A, JUND,
ZFAND3, RANBP3, KCNH6, CLSTN3, AP3D1, ZSCAN18, DOT1L, PRR36, ZNF775, PGAP6, PBXIP1, TLE2, CSNK1D, MAN2A2, ZNF703, NAA60, PTPN23, MARCHF9, BCAM, PIK3R2, FEV, JPH3, DDR1, CAMK2N1, PLEKHG6,
ARVCF, KCNH2, PLPPR2, KLC2, BCL9, GRIK5, MGRN1, ZFP36L2, GNA11, NEURL1, SLC29A4, RAB11FIP3, ZNF316, CELF3, ZNF219, KDM4B, CCDC120, FBRS, PSD, TMEM184B, SHROOM2, CNNM3, GSE1, CHGA, BRD1,
USP20, PHF1, DAGLA, LLGL1, PNMA3, EBF4, CORO7, PROC, MTSS2, EMC10, BRD3, CIC, UBXN6, MINK1, ZNF687, MLXIPL, HES1, SAFB, RFX1, PLEKHM2, ZNF853, MLLT1, ZNF513, MEF2D, MAPK13,
FBXW4, RPRM, GFRA3, DAPK3, BRSK1, PRRC2B, ZBED1, GLIS2, RAI1, MARK2, SEZ6L, MED16, PPP2R3B, AKAP17A, VSTM2L, PIAS4, SELENON, ABL1, PHETA1, PPP1R26, F7, VAV2, SREBF2, IFT140, CAMTA2,
ARID3A, NUCB1, ZBTB4, MSI1, RALGDS, GIPR, ZNRF1, OBSL1, LRFN3, PTP4A3, SIPA1L3, INSM1, DLG4, IER2, CELSR2, RASA4, LRRC4B, SRRM2, RCOR2, WIZ, WDTC1, RAP1GAP2, TOX3, PTPRN2, NYNRIN,
UPF1, JUN, HS6ST1, NR2F6, USH1C, NOL4L, ZDHHC1, ECE1, AKAP8L, MEIS3, FAM219A, PI4KA, BRSK2, BSG, GNAO1, THRA, HS3ST4, KCNH8, ZNF618, DGCR2, POM121, OTUD5, HID1, PI4KAP2, IHH,
HNRNPA0, CACNA1H, CASKIN2, TMEM8B, SHC2, ZNF710, BTG2, IRX2, DSP, RNF224, STRN4, PGM5P4, DNAJB2, CASKIN1, WSB1, PCIF1, ATP2A3, ARL8A, PLEKHA6, AMPD2, SIDT2, GAL3ST1, ARF1, IGDCC3, CD81,
CDKN1C, PRR12, PKD1, MED25, TP53I11, CD276, NAGLU, SERPINF2, FOXO6, SCRT1, ARHGEF40, SLC35E2B, CDC42BPG, TP53I13, WNK2, PPP6R2, SETD5, HDAC5, NRXN3, ACAP3, GNB2, BICRA, SH3GL1, MNT, MID1IP1,
LRCH2, FBXL16, ARSA, SMARCA4, IQSEC1, EFCC1, CDK5R2, VPS37D, SARM1, TBC1D9B, MLXIP, MEX3D, BAZ2A, GAA, PHC2, SLC34A3, APLP1, LDB1, ZSWIM8, REC8, PPL, IGSF8, DAB2IP, NCKIPSD, EFS,
SLC38A10, MVB12B, CASTOR3P, SPTBN4, ZNF764, PTCHD3P3, R3HDM4, ADD1, VPS37C, SOX1, CBARP, ARHGEF7, COBL, EGR1, ZNF503, RAB43, PTOV1, LY6H, CPLX1, HECTD4, PPP2R1A, TMEM178A, MAST1, PATZ1, GRIPAP1

Transcription factor: FOXP4 (forkhead box P4)
